# AG879

Organism: Homo sapiens
Source: Harmonizome dataset DGIdb Drug Targets 2026
Set type: drug
Association: protein-drug associations by data aggregation and curation
Measurement: association by data aggregation

Genes (17):
ALOX15B THPO TSHR RGS4 MPHOSPH8 HIF1A CBX1 KCNH2 ALDH1A1 HSD17B10 CYP2C9 CYP2C19 GMNN VDR CYP1A2 EHMT2 CYP3A4

Link: https://dgidb.org/results?searchType=drug&searchTerms=AG879
